Organism: Bos taurus
Source: Gene Ontology annotations
Aspect: molecular function
Evidence codes: IEA electronic annotation; ISS sequence or structural similarity

Genes annotated directly (1):
- SLC46A1 (solute carrier family 46 member 1): enables, ISS; IEA

Genes annotated directly: enables, IEA (11):
SLC1A2, MFSD2A, MFSD2B, SLC1A7, SLC1A6, SLC1A1, SLC10A7, SLC1A3, SLC1A4, MFSD12, SLC1A5

Further genes annotated to more specific terms (83):
- CTNS (cystinosin, lysosomal cystine transporter)
- E1BHC0
- LOC509911 (monocarboxylate transporter 1)
- LOC515755 (solute carrier family 6 (neurotransmitter transporter, glycine), member 9-like)
- LOC540841 (solute carrier family 10 (sodium/bile acid cotransporter), member 6)
- SLC10A2 (solute carrier family 10 member 2)
- SLC10A3 (solute carrier family 10 member 3)
- SLC10A6 (solute carrier family 10 member 6)
- SLC12A1 (solute carrier family 12 member 1)
- SLC12A2 (solute carrier family 12 member 2)
- SLC12A3 (solute carrier family 12 member 3)
- SLC12A4 (solute carrier family 12 member 4)
- SLC12A5 (solute carrier family 12 member 5)
- SLC12A6 (solute carrier family 12 member 6)
- SLC12A7 (solute carrier family 12 member 7)
- SLC12A8 (solute carrier family 12 member 8)
- SLC12A9 (solute carrier family 12 member 9)
- SLC13A1 (solute carrier family 13 member 1)
- SLC13A2 (solute carrier family 13 member 2)
- SLC13A3 (solute carrier family 13 member 3)
- SLC13A4 (solute carrier family 13 member 4)
- SLC13A5 (solute carrier family 13 member 5)
- SLC15A4 (solute carrier family 15 member 4)
- SLC16A1 (solute carrier family 16 member 1)
- SLC16A3 (solute carrier family 16 member 3)
- SLC17A2 (solute carrier family 17 member 2)
- SLC17A6 (solute carrier family 17 member 6)
- SLC17A7 (solute carrier family 17 member 7)
- SLC18A2 (solute carrier family 18 member A2)
- SLC20A1 (solute carrier family 20 member 1)
- SLC20A2 (solute carrier family 20 member 2)
- SLC23A2 (solute carrier family 23 member 2)
- SLC25A22 (solute carrier family 25 member 22)
- SLC25A3 (solute carrier family 25 member 3)
- SLC26A11 (solute carrier family 26 member 11)
- SLC28A2 (solute carrier family 28 member 2)
- SLC28A3 (solute carrier family 28 member 3)
- SLC29A1 (solute carrier family 29 member 1)
- SLC2A13 (solute carrier family 2 member 13)
- SLC34A1 (solute carrier family 34 member 1)
- SLC34A2 (solute carrier family 34 member 2)
- SLC34A3 (solute carrier family 34 member 3)
- SLC36A1 (solute carrier family 36 member 1)
- SLC36A2 (solute carrier family 36 member 2)
- SLC38A2 (solute carrier family 38 member 2)
- SLC38A7 (solute carrier family 38 member 7)
- SLC39A12 (solute carrier family 39 member 12)
- SLC39A14 (solute carrier family 39 member 14)
- SLC39A4 (solute carrier family 39 member 4)
- SLC39A6 (solute carrier family 39 member 6)
- SLC39A8 (solute carrier family 39 member 8)
- SLC45A1 (solute carrier family 45 member 1)
- SLC45A3 (solute carrier family 45 member 3)
- SLC45A4 (solute carrier family 45 member 4)
- SLC4A10 (solute carrier family 4 member 10)
- SLC4A4 (solute carrier family 4 member 4)
- SLC4A5 (solute carrier family 4 member 5)
- SLC4A7 (solute carrier family 4 member 7)
- SLC4A8 (solute carrier family 4 member 8)
- SLC4A9 (solute carrier family 4 member 9)
- SLC5A1 (solute carrier family 5 member 1)
- SLC5A10 (solute carrier family 5 member 10)
- SLC5A11 (solute carrier family 5 member 11)
- SLC5A12 (solute carrier family 5 member 12)
- SLC5A3 (solute carrier family 5 member 3)
- SLC5A5 (solute carrier family 5 member 5)
- SLC5A6 (solute carrier family 5 member 6)
- SLC5A9 (solute carrier family 5 member 9)
- SLC6A1 (solute carrier family 6 member 1)
- SLC6A11 (solute carrier family 6 member 11)
- SLC6A12 (solute carrier family 6 member 12)
- SLC6A13 (solute carrier family 6 member 13)
- SLC6A15 (solute carrier family 6 member 15)
- SLC6A17 (solute carrier family 6 member 17)
- SLC6A2 (solute carrier family 6 member 2)
- SLC6A20 (solute carrier family 6 member 20)
- SLC6A3 (solute carrier family 6 member 3)
- SLC6A4 (solute carrier family 6 member 4)
- SLC6A5 (solute carrier family 6 member 5)
- SLC6A6 (solute carrier family 6 member 6)
- SLC6A8 (solute carrier family 6 member 8)
- SLC6A9 (solute carrier family 6 member 9)
- SPNS1 (SPNS lysolipid transporter 1, lysophospholipid)

GO term: symporter activity
Enables the active transport of a solute across a membrane by a mechanism whereby two or more species are transported together in the same direction in a tightly coupled process not directly linked to a form of energy other than chemiosmotic energy.
Identifier: GO:0015293
Parent terms: is a secondary active transmembrane transporter activity
Child terms with annotated genes: solute:monoatomic cation symporter activity (88)
